# PMC7725734-mmc1.xlsx-down-reg lg2FC -1 Padj 0 001-Supplementary Table 1 Lists Of Differentially Expressed Genes R Package DESeq2 With FDR-adjusted P-Value 0 001 And Absolute Value Of Log2 FC 1

Organism: Homo sapiens
Source: Enrichr library Rummagene signatures
Set type: gene sets mined from supplementary tables of open-access papers
Resource: https://rummagene.com/

Labelled down (1172):
TAMM41 PBK NCAPG CDH4 MICU2 FLNB PKP4 FITM2 TNPO1 FANCM SMUG1 AHNAK HAS2 RSU1 LGR5 TMOD3 SLC4A4 HYCC1 PICALM PYCR3 ATXN1 PCNX4 CCDC80 KIRREL3 KLHL23
NARS2 PCM1 RMDN1 SLX9 PMPCB SNAP23 EFEMP1 PDZD11 L3HYPDH UTP15 BORA FASTKD1 ARPC1A GPR135 EXOC6B ZNG1B OPA1 TAF9 PDK3 BRWD3 BZW2 MOCS2 DESI1 LRPPRC MT1X
IDH3G OXTR CENPI CDKN3 MAP1B RARS2 AFAP1L1 AHNAK2 GTF2H5 CENPK CREB3L2 SEMA4F IGF2BP3 THBS1 CAMK2D MBOAT2 CEP128 RASA3 MARCKS FSTL1 SCN9A HOMER1 LRRC17 SRPX2 PSMD6
DYSF VPS35L ESD DAP3 CNOT7 TANGO6 CSRP1 TRIO ATG4C MAPKAP1 EPB41L2 GMPR2 PRKAR1B ATXN10 PSMC2 TRPM2 TRAPPC1 ABHD2 MFN1 ATP5F1A DSEL NIT2 TBL1XR1 CNDP2 MYOF
CTNNAL1 CLOCK USP13 SEC23A GET1 PLEC TNS1 USP14 SKIC3 HNRNPU FH TBC1D7 TTC3 UGP2 PPIP5K2 SMARCA1 GLIPR1 STXBP5 PPA2 NREP PFN2 G6PD SLC20A2 SLC25A10 EBNA1BP2
B9D1 ZNHIT6 GSTZ1 HDLBP PIAS2 NDUFB8 CRIM1 AP2A2 CPPED1 ALPK2 HPS3 PLPP3 SRD5A3 PARPBP SMC5 LPAR1 DNAJC13 CHMP6 ABCE1 HUS1 OSBPL1A AP2B1 CHML GDI2 FBXO48
ADGRL3 MYH9 PTPRS TNIK HBS1L TPGS2 LIFR SLC9A7 PPP2R5C HSPG2 PGM2 ACTR3 IKBIP SLC19A1 STRADB DHRS4L2 NAE1 KCNN4 IARS2 VPS53 DOCK2 ERGIC2 TDP1 SEC22B TENM3
PIMREG MYO1B NAP1L1 COPS6 RBMS3 RUVBL2 TRHDE GXYLT2 DIPK1A CEP55 MBNL1 SCFD2 AAK1 CENPE ARHGAP11A LMNB1 UCHL3 WDR77 METTL8 SHROOM2 IPO11 NEIL3 APPL1 SKIC8 BEND6
AIMP2 MSH3 ERMP1 ENO1 MTR PDHA1 USP16 CROT R3HDM1 PALLD CLTC FLNC DLD MTCL2 VPS16 TTF2 MRPL12 ATG7 CBX5 MAN2A1 PRKAG2 POLR1A PRKCI ARB2A ALMS1
CSPG4 RCAN3 APOBEC3D BOK CPS1 MPI ZDHHC2 ROR1 DPF3 COPA PLAC8 GLRX3 CIP2A NAA15 NDC80 CCNB2 CUL2 CLEC16A UQCC5 ABCC4 SDHC PHF19 SMARCC1 ARL15 TIMM21
RPEL1 UBE3C ATL3 RPE KNSTRN RANBP17 PSD3 TMEM14DP ATP8B1 MAML2 SLC4A8 CLMP GNG12 FIG4 POP5 TBCD MRPL37 KIF14 SLCO1B3 MID1 DCAF6 SARS2 EBF2 HACD1 MRPS25
TMEM131L SMS SLC66A3 PIK3CB G6PC3 GMDS WASHC5 SUCLG2 DIAPH3 VOPP1 CAPN2 STXBP6 PIGK PAQR3 STRBP CUL4A AXL GUF1 MRPL19 PKM GPRC5A RAB3B COG5 PSMG1 ACAD9
GBE1 ERCC6L AGAP1 CDC7 FAT3 CYFIP1 SLC16A2 KITLG CALM2 RGMB ABCB8 TOP2B CCDC138 OPHN1 BUB3 RHOBTB3 GATD3 FAH DPYD LRRC40 MEST THY1 RFC3 ATIC ZNG1C
ANXA2P2 PRKACB WDR70 BABAM2 DIO2 FKBP3 AP3B1 FAT4 UCHL5 MAGED1 COX11 CUL4B TUSC3 CD302 SRPK1 GASK1B LRRC8C SUCLA2 STAU2 UBL3 RBM14 PRMT3 DOCK7 MYO1C TPX2
DEPDC1B EBPL IPO8 CPVL ZBED4 SEPTIN11 PFAS UQCRC2 ACTR2 FANCB PAICS ELOVL6 NDST1 POLK TNFRSF19 AR PRSS12 ENAH CRTAP PAPSS2 HPRT1 CMTM4 DARS2 MPP4 PFKP
MARCHF3 WDR13 PEAK1 BCCIP GJA1 GALK2 PABPC3 MAP7D3 MVP STYX DECR1 CAVIN1 NME7 FRMD4A SCLT1 PDGFRA TTLL12 DLGAP5 DHRS4 RGS4 NEGR1 TTLL5 NRDC L1CAM MSRB3
NAA40 HERC4 ATP5PB DMXL2 ABCG2 MET ZDHHC17 DPY19L1 NDRG4 EIF5AL1 IMPACT SEMA3E COMMD10 TMEM168 CHRDL1 CERK KARS1 KIF4B PTPRM MPP3 MAP3K20 CSE1L CCDC88A LTBP1 UBE2E2
MYL9 SYTL2 NUP88 PUM3 TLCD4 C1GALT1 ENPP2 NIN PALS1 FAHD2A LAS1L TMEM230 TRAP1 FEZ2 PTPN11 LTA4H NALCN PCYOX1 AKAP11 ARFGEF1 ACSL4 RASAL2 PSMD2 GART RBMS2
HIBADH EEF1AKMT2 HLCS PFKM CLNS1A WDR4 MAP4 HDHD2 ANLN UTRN STAC F3 ATPSCKMT ADAM10 MAGEC2 NEK6 USP34 VARS1 UBE2E3 GALNT7 ZNF407 NXN PAPPA TMEM256 PIAS3
SLC30A9 AP2S1 SH2D4A NRG1 CAV1 DDX1 EIF5A MXRA7 PHLDB2 SLC8A1 DOP1B RPP40 SLC12A2 IPO5 ANAPC7 SMAD5 SEC14L1 MSI2 GNPDA2 BRD3OS KIF18A SLC4A7 FAABTP KCNMA1 TSLIG3B
SRBD1 PTGR2 LAMC1 RARS1 TMEM14C DOCK5 RBM14-RBM4 SSR3 ALDH7A1 APRT XPO5 SAAL1 NDFIP2 LAMB1 STK39 KIF20A APOBEC3B SLCO1B7 FBLN5 MTREX TAF15 ITGB1 NAV1 PGK1 MSN
NCBP1 SYT16 MECOM LHFPL6 BUB1 SHC3 PALD1 ASB9 SPTLC3 SULF2 G2E3 EVI5 TTC14 BOP1 DOCK10 ANXA6 CACNA2D1 RAI14 CCDC85C RBPJ MYPN RASA1 GLI2 LY6K HMGA2
TBL1X SSU72 ARHGAP10 SYNC MYH10 TMEM14EP NLN AK4 DYNC1I2 PABPC1 GPC6 GLIS3 TRAM2 SUV39H2 NIPSNAP1 HEG1 PHKB HIBCH IRS1 ARHGEF10 DARS1 MYL6 CDCA7L UBASH3B HSDL2
KIF20B NPTXR NSF POLR1E WWC1 LOXL1 GFM1 MRPL39 TGOLN2 PCCA URI1 TAGLN2 DAB2 HELLS EIF3CL LPP KIF4A MATN2 NHS CDH6 CCNF NCAPD2 PDE1C PRR11 GTPBP8
SLCO1B1 LIMS2 EMG1 BUB1B TFRC NDUFAF8 LASP1 CDC42 PALM2AKAP2 ATP11C ASAP1 ABCD3 LGR4 SEPTIN10 RTL8C KRT8 PTPRG SPTBN1 POLR2L GABRA3 SIPA1L3 PPME1 SLIRP ITGA6 GALNT18
TTLL7 HSPE1 SACS WNT5B EXT1 SMAD6 PLOD2 ALG13 ABCA1 TBC1D2 APEH ACACA CAPN1 AQR CDK6 KPNA2 CDH13 ZDHHC16 IQGAP3 DLG1 RAP1GDS1 MTAP BMP2K IL31RA RFLNB
MPP7 ERBIN NEDD4L USP46 BTBD3 ITGB2 ABCF2-H2BK1 ADK APOBEC3F MNAT1 MRPS22 MRPL3 PUS7L COPB2 LRRC8D FPGT MEMO1 ELL2 OXNAD1 ECI2 CISD3 TMPRSS15 AURKA ANXA2 DYNC1H1
AKR1B1 CPA4 GDF11 BAG2 APOBEC3G HNRNPR AVEN POLR3G CAVIN2 CMSS1 TRIM59 RPS6KA3 RPS6KA6 PDGFD INHBB F2RL2 ITGA4 LMBR1 SEH1L NEMP2 CDCA2 ECT2 PEAR1 GFRA1 BRCC3
ZNF106 ZHX3 RNF20 SND1 ANO2 STEAP3 NPRL3 CRISPLD2 GPC1 TLCD1 DCAF13 GPI DENND4A PEX3 POLR2B SUPT3H VWA8 PTGES2 CTPS1 EML1 SH3BP4 NECTIN3 REXO2 NABP1 WWC2
SEMA3C ACO1 MDN1 SMYD2 ARHGAP29 FAM20C EIF5B CCNY TSLIG3A CEP83 PIF1 PTGR1 FRYL NUP107 SACK1D RFTN1 MT2A PLCB4 KRIT1 MAP3K7CL MED14 BNC2 CENPW DHX15 GALNT5
STYXL1 EFTUD2 SGCB DDHD1 ASPH SNX14 RAD50 ASPHD1 SH3D19 FN1 GTF2H2C_2 TEAD1 SERBP1 PIGN SFXN2 STK25 ARHGEF26 HSPA8 COL8A1 VIM KDM1B SERPINB7 IGF2BP2 FJX1 MBTPS2
PDGFC CALD1 LDHB NOC3L ZNG1F RAD18 EHD1 MCTS1 MPV17 RACGAP1 GSG1 GTF2H2 GTF2H3 ABCA13 KLHL27 GINS4 PC MEAK7 DOCK1 PITRM1 PPWD1 RNPEP ANXA11 UBE2G2 HMBS
SERPINE1 GALNT2 OLA1 ANO10 INVS SAMM50 HNRNPA2B1 PSPC1 MMP16 MYO5A ADAM19 SFRP1 ATP5F1B GRPR ASPM OGT CAP1 ENC1 DHRS4L1 UTP20 FAM234A GLMN AGPAT5 CERCAM TTK
PYGL RBM45 GLS GALNT11 AK4P3 PTPRF PRRX1 TMEM14B SPC25 GYS1 ANKRD13A METAP1 ALG14 BCKDK AP1B1 TAX1BP3 CLMN CD24 MAVS RTL8A TMEM87B DST TBC1D5 ERCC2 NALF1
COTL1 POLA2 KATNAL1 APPL2 KCNQ5 PRR16 HDAC8 YY2 PRKDC DAW1 ADAMTS5 PPP3CA METTL23 INTS13 USP9X EIF2S3 NIPAL3 ACTN1 EIF2S3B OIP5 TXNRD3 PAFAH2 TATDN1 FOCAD DYM
ARHGDIB ATP2B4 XPO7 POLR3B ARPC1B B4GALT6 ITGBL1 COL12A1 NF2 SLC38A6 KDELR3 TBC1D22A KMT5B SSBP1 FARP1 SLC39A10 INPP4B FBN1 ADGRG6 AKAP12 PCCB NUP35 KIAA0586 NDUFA10 SH3RF2
EIF2B3 EHD2 UACA FBN2 STRAP KCTD9 HEATR1 MTHFD1 CCNB1 NOL10 ESYT1 CPA3 UBA6 MYBL1 P3H2 DNAH5 CORO1C QSOX1 ARHGEF28 ACAT1 UGGT2 HIPK2 ITGB1BP1 PPP3CB ADAMTS2
SMTN SMYD3 TBL1Y RIMS2 ATR CHST7 SKIL CARNMT1 IPO4 PLIN3 ALG8 BORCS5 TGFB2 HMMR PARD3 TMEM120B FAR1 OXCT1 MOK ADGRA3 QSER1 SKP2 COPG2 GNG10 EPG5
ANAPC5 AAMDC ZNF207 LRBA ALG6 RHOBTB1 ENDOD1 MAGI3 CCDC9B DCTN1 RTN4IP1 EPHB2 TMA16 HAUS1 TTC8 SNAPC3 AHCY MOB3A PSMD1 RDX AIF1L KIT NDUFV3 ELK3 TBC1D4
ZFC3H1 ETFB NOTCH2 UCP2 VGLL3 CGNL1 GCNT1 DDTL SRI WDR41 GSTO1 ADAMTSL1 TCAF1 SKAP2 KIF1C EIF3C PSME4 PARVA PRKG1 LOX PLAGL1 ZNF804A GM2A CSDE1 ALCAM
FLRT2 AOX1 ZNG1A DYNC2H1 SEMA7A CCND1 IFT122 LOXL2 TUBB6 BMP4 CENPF FGF5 OSBPL3 TRIP13 XRCC5 FANCI ANAPC4 DEPDC1 AP3S1 CAP2 DERA NEXN SAMD4A GXYLT1 ITSN1
TMEM181 ADH5 RSRC1 PWP1 TOMM22 CCBE1 CCNH FASTKD2 KLC1 DDT TLN2 BRI3BP DROSHA ZMYM1 TBC1D1 DDX18 DPP3 SYNCRIP EXTL2 APOBEC3H PTPN14 ERGIC1 MSH2 COP1 GNPNAT1
SMURF2 FAT1 CPED1 ADA TAGLN CTSC FOXN3 MAGT1 TUBA1C FAF1 AK2 GCSH NMT2 KRT81 PAPSS1 BMPER PPP2R3A SNX24 TPP2 DHCR24 MPND OSTF1 NOL7 NRXN3 PAM
SMAP2 ANKRD50 LYRM7 UAP1 IQCJ-SCHIP1 ADSL ATOH8 NT5DC2 CDK15 GSDME RTL8B ZNG1E PITPNB SMARCA4 RRM1 DDAH1 TRNP1 NUF2 POLR3H RYK GRK3 NDC1 PTEN SLC5A3 CDH2
SH3TC2 LAYN ASCC3 PLGRKT LRRFIP1 GTF2H2C NR2F2 IGFBP3 COX20 IQGAP1 TPM1 ATP5MC1 NFIX CEP70 NCAPG2 RGS20 VPS13A ELFN2 LDHA PRKCA FMN2 RBBP7 SHTN1 SGO2 RBM3
TANC2 LPCAT3 IDH2 MGAT5B COPB1 MYLK GPAA1 PLK1 ANXA3 CDC42BPA CTPS2 VRK1 DBNL CDC73 KTN1 ME2 RGS7 ABCF2 ADAM9 OTUD6B SEC31A ECHS1 FAHD2B CDCA3 MMACHC
MON2 CEP78 DZIP3 TRPC4AP HLTF SYNPO URB1 MKLN1 TGFBI SUSD5 AKTIP SERINC2 CDH11 IRAK1 STARD13 RPS6KL1 PECR LBR FARSB FRAS1 BCAT1 RAP1GAP2

Study: PMC7725734
